regulation of glucose metabolic process
Candida albicans SC5314, Gene Ontology annotations

Any process that modulates the rate, frequency or extent of glucose metabolism. Glucose metabolic processes are the chemical reactions and pathways involving glucose, the aldohexose gluco-hexose.

Identifier: GO:0010906
Synonyms: regulation of glucose metabolism
Parent terms: is a regulation of carbohydrate metabolic process; is a regulation of small molecule metabolic process
Regulates: regulates glucose metabolic process
Child terms with annotated genes: regulation of gluconeogenesis (2); positive regulation of glucose metabolic process (1)
Aspect: biological process
Evidence codes: IBA biological aspect of ancestor; IEP expression pattern

Genes annotated directly (2):
- HOS1 (histone deacetylase): acts upstream of or within, IEP PMID:40112660
- PDK2 (protein kinase): involved in, IBA

Further genes annotated to more specific terms (2):
SNF4, TPK2
